Category: Transmembrane protein: seven transmembrane receptor: srj
Species: Caenorhabditis elegans
Database: WormCat

Genes (40):
srj-53, srj-11, srj-19, srj-52, srj-18, srj-5, srj-4, srj-55, srj-15, srj-8, srj-6, srj-13, srj-21, srj-1, srj-14, srj-57, srj-22, srj-49, srj-33, srj-32, srj-20, srj-29, srj-10, srj-44, srj-24,
srj-42, srj-45, srj-23, srj-25, srj-37, srj-50, srj-40, srj-39, srj-26, srj-38, sri-74, srj-54, srj-7, srj-9, srj-27
